precorrin-2 dehydrogenase activity
Candidozyma auris, Gene Ontology annotations

Catalysis of the reaction: NAD+ + precorrin-2 = 2 H+ + NADH + sirohydrochlorin.

Identifier: GO:0043115
Synonyms: 1,3-dimethyluroporphyrinogen III dehydrogenase activity; dihydrosirohydrochlorin dehydrogenase activity
Parent terms: is a oxidoreductase activity, acting on the CH-CH group of donors, NAD or NADP as acceptor
Aspect: molecular function
Evidence codes: IEA electronic annotation

Genes annotated directly (2):
- CJI97_004689: enables, IEA
- CJI97_002076: enables, IEA
